Organism: Rattus norvegicus
Source: miEAA, miRBase Seed family mature

microRNAs (1):
- rno-miR-3574

microRNA set: CAGCCGC
